Organism: Mus musculus
Source: Gene Ontology annotations
Aspect: biological process
Evidence codes: IMP mutant phenotype; ISO sequence orthology

Genes annotated directly (13):
- Cx3cr1 (C-X3-C motif chemokine receptor 1): acts upstream of or within, IMP (occurs in frontal cortex; results in movement of microglial cell) PMID:16732273
- Dab1 (disabled 1): acts upstream of or within, IMP (occurs in cerebral cortex; results in movement of CNS neuron (sensu Vertebrata)) PMID:15249135
- Dixdc1 (DIX domain containing 1): involved in, IMP PMID:20624590
- Efhc1 (EF-hand domain (C-terminal) containing 1): involved in, ISO
- Egfr (epidermal growth factor receptor): acts upstream of or within, IMP (occurs in cerebral cortex) PMID:7618084
- Fgf13 (fibroblast growth factor 13): involved in, IMP PMID:22726441
- Htr6 (5-hydroxytryptamine (serotonin) receptor 6): involved in, IMP PMID:25078650
- Lrp6 (low density lipoprotein receptor-related protein 6): acts upstream of or within, IMP (occurs in cerebral cortex) PMID:16920270
- Nkx2-1 (NK2 homeobox 1): acts upstream of or within, IMP (occurs in cerebral cortex; results in movement of interneuron) PMID:18786357
- Pex13 (peroxisomal biogenesis factor 13): acts upstream of or within, IMP (occurs in cerebral cortex; results in movement of CNS neuron (sensu Vertebrata)) PMID:12897163
- Pex5 (peroxisomal biogenesis factor 5): acts upstream of or within, IMP (occurs in neocortex; results in movement of CNS neuron (sensu Vertebrata)) PMID:10653000; IMP (occurs in neocortex; results in movement of CNS neuron (sensu Vertebrata)) PMID:9288097
- Psen1 (presenilin 1): acts upstream of or within, IMP PMID:16079160
- Rhoa (ras homolog family member A): acts upstream of or within, IMP (occurs in neocortex; results in movement of CNS neuron (sensu Vertebrata)) PMID:22405202

Further genes annotated to more specific terms (45):
Adat2, Adat3, Adgrg1, Arx, Bmerb1, Ccdc141, Cdk5, Cdk5r1, Cdk5r2, Col3a1, Ctnnb1, Cul5, Dab2ip, Dcx, Disc1, Fbxo45, Fgfr1, Foxg1, Gli3, Lamb1, Lhx6, Lrp8, Mboat7, Mdga1, Ndel1,
Nr2e1, P2ry12, Pafah1b1, Pofut3, Pou3f2, Pou3f3, Rac1, Reln, Rnf7, Robo1, Rtn4, Slit2, Socs7, Srgap2, Sun1, Sun2, Syne2, Ulk4, Wdr47, Zmiz1

GO term: cerebral cortex cell migration
The orderly movement of cells from one site to another in the cerebral cortex.
Identifier: GO:0021795
Parent terms: is a telencephalon cell migration; part of cerebral cortex development
Child terms with annotated genes: cerebral cortex radially oriented cell migration (43); cerebral cortex tangential migration (7)
